# Scleritis

Organism: Homo sapiens
Source: Human Phenotype Ontology gene annotations

Inflammation of the sclera.

Genes with this phenotype in their diseases (9):
- HLA-DPB1 (major histocompatibility complex, class II, DP beta 1): Granulomatosis with polyangiitis (ORPHA:900, frequent)
- UROD (uroporphyrinogen decarboxylase): Hepatoerythropoietic porphyria (ORPHA:95159, very rare)
- CTLA4 (cytotoxic T-lymphocyte associated protein 4): Granulomatosis with polyangiitis (ORPHA:900, frequent)
- UROS (uroporphyrinogen III synthase): Congenital erythropoietic porphyria (ORPHA:79277, very rare)
- GATA1 (GATA binding protein 1): Congenital erythropoietic porphyria (ORPHA:79277, very rare)
- PTPN22 (protein tyrosine phosphatase non-receptor type 22): Granulomatosis with polyangiitis (ORPHA:900, frequent)
- PRTN3 (proteinase 3): Granulomatosis with polyangiitis (ORPHA:900, frequent)
- MBTPS2 (membrane bound transcription factor peptidase, site 2): Ichthyosis follicularis-alopecia-photophobia syndrome (ORPHA:2273, occasional)
- HLA-DPA1 (major histocompatibility complex, class II, DP alpha 1): Granulomatosis with polyangiitis (ORPHA:900, frequent)

Identifier: HP:0100532
Parent terms: is a Abnormal sclera morphology; is a Inflammatory abnormality of the eye
